# 46, XY Disorders of Sex Development

Organism: Homo sapiens
Source: Enrichr library DisGeNET
Set type: genes associated with a disease
Resource: https://www.disgenet.org

Genes (19):
NR5A1, WT1, HSD17B13, SRY, MAMLD1, SRD5A2, CYP11A1, MAP3K1, AKR1C4, CYB5A, ZFPM2, GART, AR, PAICS, HSD17B3, TLX1, HSD17B7, LHCGR, SOX9
